Organism: Homo sapiens
Source: Enrichr library PFOCR Pathways 2023
Set type: genes read from a pathway figure of a published paper
Resource: https://pfocr.wikipathways.org/

Genes (13):
IFNG ICOS KLF2 BCL6 FOXO1 IL21 CXCR5 STAT3 ASCL2 TBK1 IL27 VAV1 ITCH

Gene set: PMC5120123 F2
Study: PMC5120123
